C14orf119 (Homo sapiens): relations recorded in curated interaction databases

C14orf119 interacts with ACTN1 (IntAct/BioGRID) [PMID 32296183, 35271311]; ACTN4 (IntAct/BioGRID) [PMID 32296183]; ARID3C (IntAct/BioGRID) [PMID 32296183]; ARID5A (IntAct/BioGRID) [PMID 32296183]; ATF1 (BioGRID) [PMID 35271311]; AUNIP (IntAct/BioGRID) [PMID 32296183]; BEND7 (IntAct/BioGRID) [PMID 32296183]; BIN3 (IntAct/BioGRID) [PMID 32296183]; C1QTNF1 (IntAct/BioGRID) [PMID 32296183]; CCND3 (IntAct/BioGRID) [PMID 32296183]; CDC14A (IntAct/BioGRID) [PMID 32296183]; CHMP1A (IntAct/BioGRID) [PMID 32296183]; CLPP (IntAct/BioGRID) [PMID 32296183]; CTAG1A (IntAct/BioGRID) [PMID 32296183]; CTAG1B (IntAct/BioGRID) [PMID 32296183]; DDIT4L (IntAct/BioGRID) [PMID 32296183]; DDX17 (BioGRID) [PMID 35271311]; DECR2 (IntAct/BioGRID) [PMID 32296183]; DOHH (BioGRID) [PMID 33961781]; DYNLL1 (IntAct/BioGRID) [PMID 32296183]; DYNLL2 (IntAct/BioGRID) [PMID 32296183]; ERCC6L (BioGRID) [PMID 33961781]; ERLIN2 (HPRD) [PMID 16169070]; FUS (BioGRID) [PMID 35271311]; HES6 (IntAct/BioGRID) [PMID 32296183].
C14orf119 interacts with HLX (IntAct/BioGRID) [PMID 32296183]; HMG20B (IntAct/BioGRID) [PMID 32296183]; HNF4A (BIND) [PMID 14988562]; ITGB3BP (IntAct/BioGRID) [PMID 32296183]; JUN (BioGRID) [PMID 35271311]; KHDC4 (IntAct/BioGRID) [PMID 32296183]; KRT4 (IntAct/BioGRID) [PMID 32296183]; KRT78 (IntAct/BioGRID) [PMID 32296183]; KRTAP13-3 (IntAct/BioGRID) [PMID 32296183]; LASP1 (IntAct/BioGRID) [PMID 32296183]; LDB2 (IntAct/BioGRID) [PMID 32296183]; LENG1 (IntAct/BioGRID) [PMID 32296183]; LRRCC1 (IntAct) [PMID 16169070]; MEOX1 (IntAct/BioGRID) [PMID 32296183]; MORN3 (IntAct/BioGRID) [PMID 32296183]; MYF5 (IntAct/BioGRID) [PMID 32296183]; NIF3L1 (IntAct/BioGRID) [PMID 32296183]; NME4 (IntAct/BioGRID) [PMID 32296183]; NRIP3 (IntAct/BioGRID) [PMID 32296183]; NUP54 (IntAct/BioGRID) [PMID 32296183]; NUP62 (IntAct/BioGRID) [PMID 32296183]; ONECUT1 (BIND) [PMID 14988562]; PBX4 (IntAct/BioGRID) [PMID 32296183]; PHACTR1 (IntAct/BioGRID) [PMID 32296183]; PINX1 (IntAct/BioGRID) [PMID 32296183].
C14orf119 interacts with PTBP1 (BioGRID) [PMID 35271311]; RAB3IL1 (IntAct/BioGRID) [PMID 32296183]; REL (IntAct/BioGRID) [PMID 32296183]; RHOU (BioGRID) [PMID 26598620]; RND3 (IntAct/BioGRID) [PMID 32296183]; RNF4 (IntAct/BioGRID) [PMID 32296183]; RPIA (IntAct/BioGRID) [PMID 32296183]; SMCP (IntAct/BioGRID) [PMID 32296183]; SNX8 (IntAct/BioGRID) [PMID 32296183]; SSX4 (IntAct/BioGRID) [PMID 32296183]; SSX4B (IntAct/BioGRID) [PMID 32296183]; STN1 (IntAct/BioGRID) [PMID 32296183]; SYCP3 (IntAct/BioGRID) [PMID 32296183]; TEX35 (IntAct/BioGRID) [PMID 32296183]; TFG (BioGRID) [PMID 35271311]; TLE5 (IntAct/BioGRID) [PMID 32296183]; UBAP2L (BioGRID) [PMID 35271311]; UBXN11 (IntAct/BioGRID) [PMID 32296183]; WASHC1 (BioGRID) [PMID 32296183]; XPO1 (BioGRID) [PMID 26673895].